Gene list: mTOR Signaling Hyperfunction
Species: Homo sapiens
Database: Enrichr library Elsevier Pathway Collection
Set type: genes taking part in a curated pathway
Resource: http://www.transgene.ru/disease-pathways/

Genes (48):
- PDPK1 (3-phosphoinositide dependent protein kinase 1)
- RPTOR (regulatory associated protein of MTOR complex 1)
- INSR (insulin receptor)
- MTOR (mechanistic target of rapamycin kinase)
- INS (insulin)
- TSC2 (TSC complex subunit 2)
- KRAS (KRas proto-oncogene, GTPase)
- CCND2 (cyclin D2)
- PPP1R15A (protein phosphatase 1 regulatory subunit 15A)
- ATF4 (activating transcription factor 4)
- AKT1S1 (AKT1 substrate 1)
- TRADD (TNFRSF1A associated via death domain)
- RRAGD (Ras related GTP binding D)
- TRAF5 (TNF receptor associated factor 5)
- KCNJ11 (potassium inwardly rectifying channel subfamily J member 11)
- RRAGA (Ras related GTP binding A)
- IKBKG (inhibitor of nuclear factor kappa B kinase regulatory subunit gamma)
- EIF2AK4 (eukaryotic translation initiation factor 2 alpha kinase 4)
- SLC27A1 (solute carrier family 27 member 1)
- IRS2 (insulin receptor substrate 2)
- MAP2K1 (mitogen-activated protein kinase kinase 1)
- SGK1 (serum/glucocorticoid regulated kinase 1)
- SLC2A1 (solute carrier family 2 member 1)
- RRAGC (Ras related GTP binding C)
- SLC3A2 (solute carrier family 3 member 2)
- GRB2 (growth factor receptor bound protein 2)
- GCK (glucokinase)
- MAPK1 (mitogen-activated protein kinase 1)
- AKT1 (AKT serine/threonine kinase 1)
- RIPK1 (receptor interacting serine/threonine kinase 1)
- RRAGB (Ras related GTP binding B)
- IGF1R (insulin like growth factor 1 receptor)
- TNFRSF1A (TNF receptor superfamily member 1A)
- SOS1 (SOS Ras/Rac guanine nucleotide exchange factor 1)
- IRS1 (insulin receptor substrate 1)
- IGF1 (insulin like growth factor 1)
- SHC1 (SHC adaptor protein 1)
- RAF1 (Raf-1 proto-oncogene, serine/threonine kinase)
- ID1 (inhibitor of DNA binding 1)
- MLST8 (MTOR associated protein MLST8)
- TNF (tumor necrosis factor)
- GSK3B (glycogen synthase kinase 3 beta)
- FOXO3 (forkhead box O3)
- TSC1 (TSC complex subunit 1)
- IKBKB (inhibitor of nuclear factor kappa B kinase subunit beta)
- WNT3A (Wnt family member 3A)
- RHEB (Ras homolog, mTORC1 binding)
- CCND1 (cyclin D1)
